GO term: cell wall organization or biogenesis
Species: Schizosaccharomyces pombe
Database: Gene Ontology annotations
Description: A process that results in the biosynthesis of constituent macromolecules, assembly, arrangement of constituent parts, or disassembly of a cell wall.
Identifier: GO:0071554
Synonyms: cell wall organisation or biogenesis; cell wall organization or biogenesis at cellular level; cellular cell wall organisation or biogenesis; cellular cell wall organization or biogenesis
Parent terms: is a cellular process
Child terms with annotated genes: cell wall biogenesis (42); cell wall macromolecule metabolic process (33); cell wall organization (30); fungal-type cell wall organization or biogenesis (59)
Aspect: biological process
Evidence codes: IMP mutant phenotype

Genes annotated directly (1):
- ghs2 (glucosidase): involved in, IMP PMID:37792890

Further genes annotated to more specific terms (64):
aah1 aah3 adg3 agn1 agn2 ags1 anp1 asl1 bgl2 bgs1 bgs2 bgs3 bgs4 cda1 chr4 chs1 crr1 cwh43 dcw1 dfg501 dfg502 eng1 eng2 exg1 exg2
exg3 gaa1 gab1 gas1 gas2 gas4 gas5 gpi16 gpi17 gpi8 isp3 knh1 ksg1 mde10 meu10 mkh1 mnn9 mok11 mok12 mok13 mok14 mpg1 mug9 och1 pck2
ppb1 psu1 psu2 pun1 pvg1 pvg2 pvg5 rgf1 rgf2 rho4 smi1 SPOM_SPAC23H3.11C SPOM_SPBC19C7.04C SPOM_SPBP23A10.11C
